MIOX (Homo sapiens): relations recorded in curated interaction databases

MIOX interacts with ABCB6 (BioGRID) [PMID 33961781]; CCT2 (BioGRID) [PMID 33961781]; CCT6A (BioGRID) [PMID 33961781]; CCT6B (BioGRID) [PMID 33961781]; CCT7 (BioGRID) [PMID 33961781]; KCMF1 (BioGRID) [PMID 33961781]; MYO10 (BioGRID) [PMID 33961781]; PBLD (BioGRID) [PMID 33961781]; RMDN3 (BioGRID) [PMID 33961781]; TMEM160 (BioGRID) [PMID 33961781]; TUBA1A (BioGRID) [PMID 33961781]; UBR4 (BioGRID) [PMID 33961781].